Gene set: PMC3470785-NIHMS377161-supplement-14.pdf-391-GLIS3 GLIS3
Species: Homo sapiens
Database: Enrichr library Rummagene transcription factors
Study: PMC3470785
Set type: gene sets mined from supplementary tables of open-access papers
Resource: https://rummagene.com/

Genes (15):
- CYBA (cytochrome b-245 alpha chain)
- DDAH1 (dimethylarginine dimethylaminohydrolase 1)
- DDX51 (DEAD-box helicase 51)
- EBF1 (EBF transcription factor 1)
- GALK1 (galactokinase 1)
- IFIT3 (interferon induced protein with tetratricopeptide repeats 3)
- MICAL3 (microtubule associated monooxygenase, calponin and LIM domain containing 3)
- NEGR1 (neuronal growth regulator 1)
- PCBP2 (poly(rC) binding protein 2)
- PRSS23 (serine protease 23)
- RBM47 (RNA binding motif protein 47)
- SLC9B2 (solute carrier family 9 member B2)
- SRSF8 (serine and arginine rich splicing factor 8)
- TMEM132A (transmembrane protein 132A)
- TMEM88 (transmembrane protein 88)
